Gene list: abnormal blood cell physiology
Species: Mus musculus (genes given as human orthologs)
Database: Harmonizome dataset MPO Gene-Phenotype Associations
Description: aberrant measurable or observable characteristic related to the function of or processes in any of the cells found in the blood (Mammalian Phenotype Ontology, MP_0012382)
Link: http://www.informatics.jax.org/searches/Phat.cgi?id=MP:0012382
Set type: phenotype
Association: gene-phenotype associations from phenotyping studies of knockout mice
Measurement: association by various assays depending on phenotype

Genes (1199):
NEK1, ITPKB, FPR2, RGS2, MYO1G, CYBB, CD79B, BBC3, PAWR, RIOX2, TRIB3, CGAS, STAT2, CH25H, LCP2, BATF, CCR2, GZMA, EBAG9, IFNB1, ADAM17, NPR1, CD8B, CTSK, CHST2,
PTX3, IRF7, VPS33A, STX11, RELB, IL4, HAVCR2, IL12RB1, HPS1, IL1R1, PDE4B, WIPF1, AKAP13, IRAK3, DEF6, ADCYAP1, FOXP3, CD244, GPR34, HPS4, SAC3D1, TYK2, F2RL2, TNFSF10, CSF2,
DBNL, CLEC4D, MST1R, INPP5D, G6PC3, ARHGEF2, GZMB, FAIM, RFX5, TRAF1, TUBB1, TCF7, STAT1, NFKBIA, PREX1, UXS1, IL4R, PIK3C2A, FCMR, IL23A, DSG4, SARM1, ADAMTS13, CD40, MAPK8,
IL7R, DTNBP1, LGMN, PRKD2, MDM4, NCF4, IL17RA, GDF15, ARHGDIB, CD19, ICA1, GPX1, NOD1, PILRA, MSR1, MIR155, AMPD3, FUT4, GAP43, FARP2, MIR223, TLR7, TNFSF15, ALOX5, DUSP4,
C3AR1, CD22, MUC5B, PRDX1, PAX5, FGA, SPIC, F3, SMAD3, LTBR, SFTPD, TBX21, CASP4, SLC35C1, RGS1, SGPL1, TNFSF13B, POU2AF1, SERPINB9, B3GNT5, MAPK3, DUSP10, CD180, STK17B, CYP11A1,
ITGAM, DIAPH1, E2F1, CD44, IL2, CCL13, IGHM, CIITA, GCNT1, TMEM79, VWF, FLG, CLK1, GADD45A, PLAC8, ERCC1, STK10, CD2AP, TBXA2R, NCEH1, SH2D3C, BNIP3L, TSLP, STAT6, MMP12,
NFKBID, CLCN7, REG3G, GIMAP4, F2, GUCY1A1, ARHGAP15, ASH1L, PIK3CG, NCOA3, ZAP70, UNC13D, NBEAL2, ADORA3, BLM, CCR1, HCLS1, MTOR, JCHAIN, PCGF2, SH2D1B, IFITM1, IL6, FFAR2, C1QBP,
RUVBL2, MADCAM1, ARID3A, PTPRC, RORA, AOC3, MCL1, SIGLEC9, MS4A1, TNFRSF21, ANK1, TOX, RPL22, NIPAL3, SPN, MILR1, ELANE, RFTN1, TAP2, TRIM21, IFNG, TNFRSF14, CACNB3, AICDA, HLA-A,
CLPP, SPI1, EXO1, DDIT3, PTPN6, SPTA1, MARCKSL1, DOK1, PCTP, FLOT1, HOXC4, SULT1E1, NFE2L2, CEBPG, ATP4A, STUB1, ICAM1, WDR1, CACNB4, CD70, FAS, GPR183, RNF128, CD37, CADM1,
CSF3, NOS3, FOSL2, PSME2, PTGS1, COL1A1, RASSF5, PTK2B, NLRX1, CAV1, RGS13, VAMP8, ZEB1, P2RX4, BIRC3, TGM2, PSMB10, NOTCH1, ACP5, OCA2, PSAP, RGS16, ERAP1, EPHB6, BLOC1S4,
PTGIR, TBK1, MTA3, IMPDH1, CD300A, HRH1, MPO, IL12A, FOXP1, ICOSLG, PRKAA1, RASA3, CAMK2G, PDLIM1, LTB4R2, IFNAR2, CARD9, NINJ1, TEC, RIF1, ICOS, CABIN1, SH3BP2, GRAP, IL18R1,
PARL, IL13RA1, VPS54, TNFRSF1A, PPP3CB, SLAMF8, TIPE2, CTSS, MPIG6B, GLB1, CCR6, CD40LG, RORC, FLI1, TNFSF14, CD1D, VIM, LILRB4, GNPTAB, VDR, MCOLN1, HCST, IRAK2, ESR1, MFGE8,
CISH, PLCL2, CTSC, MAPK14, SKAP1, FASLG, NLRP3, PIGR, MMP14, SIGLEC1, NEIL3, PLA2G15, PLAU, TREML1, TWSG1, S100A4, TESPA1, PRAM1, CCR4, CDK6, SUCNR1, SELPLG, MS4A2, BAD, ROCK1,
CYLD, NEDD4, ALOX5AP, PRKCH, P2RY12, CCR3, CD81, THBD, PNLIPRP2, SPRED1, IDUA, JAK1, IL12RB2, CLEC1B, ESAM, PIK3R1, CARD11, PSMB11, CSF3R, CHST4, MYO6, TBC1D10C, BCL2L1, CDKN2C, LEP,
IL17A, CYBA, SUCO, MTA2, CD3G, MITF, ZBTB46, IL16, LITAF, SLAMF6, GPR55, KSR1, EXOC6, RHOG, VIPR2, FUT7, TAPBP, RABGGTA, BHLHE41, POLM, MMP28, CXCL9, PRKCE, PLA2G5, GPR84,
MERTK, SELL, RNF8, PLA2G4A, MMP9, LAG3, KMT2E, SVIL, IL21R, PSTPIP1, HMGN5, PDCD1LG2, ADCY9, TNFSF13, CHRNA7, SLC11A2, CNPY3, PIM1, PIK3CD, NPC1, CRY2, CLEC4F, CASP2, MYSM1, SATB1,
MGAT5, PTPRE, PELI1, UCP2, DCK, RRAS2, CXCR2, P2RX7, HSH2D, CD68, C1QTNF3, ARHGEF5, INCA1, NLRP6, FECH, STXBP2, MAP4K3, BAG4, ABCG1, HRH4, GADD45G, NPY1R, MR1, MPZ, SPPL2A,
LRRK1, CTSE, SELENOK, MMP19, CCND3, RAG2, EIF2AK2, POLQ, CXCL6, TOB2, CD48, TLR4, NDST2, ARHGEF1, SLAMF7, CD247, DOK2, TMEM109, ADIPOQ, ITGAD, MIR142, LSP1, SCARF1, RHAG, GAB2,
SAMSN1, MYO9B, CD59, BCL3, TLR3, ITGA2B, CLNK, LY86, CORO1A, PHEX, CD14, CDH17, IRF4, NDRG1, MAN2A1, ADD2, PGLYRP1, NLRC5, SPIB, CD69, RO60, NPC2, BMPR2, BCL2L11, PELI3,
NBR1, S1PR5, ACHE, GBP5, MAP4K5, LRFN2, XCR1, CD80, TLR1, NTAN1, CCR5, POLB, GABPB2, SELE, CCBE1, IGLL1, CCN3, ITGB1, CCRL2, NLRP12, OTUD7B, TSPAN32, FCER1A, PRKCB, BHLHE40,
DMTF1, STAT5A, ACTN4, AKR1A1, LAPTM5, GP6, USP4, NLRC4, TP53BP2, ATP11C, CNN2, ELF1, DNMT3B, TANK, IRF1, BMF, TIMD4, CLCN2, NUP98, TLR2, CD28, CLEC6A, PFKM, TP53BP1, CHRM1,
GNAI2, CD5, LY9, CBL, MAPKAPK2, CD38, FYB1, ADORA2A, PPM1D, BBX, BCL11B, MXD1, IL6R, APOE, LECT2, IL10RA, FCGR2B, ASXL1, IFNGR2, HR, CYP7B1, PIK3R5, RAG1, IL21, HNRNPD,
UNG, SYK, KIFAP3, CD274, MOG, SLC4A2, BATF3, MAPK9, HLA-DMA, PYCARD, REL, MBP, SELP, CD151, NKX2-3, DSG3, ARRB2, SOCS2, RETNLB, MAP3K4, NFKBIZ, BIRC2, CTNNB1, PSTPIP2, HAVCR1,
TBXAS1, FOS, ERO1A, EBF1, MCAM, TPP2, FCER2, THEMIS, TRPC2, TRAF6, CD3E, IFT38, TCIRG1, ORAI1, SEPTIN5, PRKDC, RASA4, ITGA4, PGAP3, RAP1B, IL33, MXI1, ATF2, AP3B1, IL6ST,
GON4L, NLRP10, STAT3, VTN, FCAMR, ZFP36, PVR, TCF4, RASGRP3, PPARG, PTGDR, SH2B2, NOS2, TRIP10, PRKAG1, SDC1, IGKC, BST1, ALOX12, ABCB6, MARCHF1, NSMAF, SERPINB1, MDK, DCSTAMP,
FNIP1, PON2, CARMIL2, SEMA4A, TNFRSF25, ITGAX, ACKR4, PTN, FYN, DHRS4, BIRC6, HVCN1, BACH2, SPP1, FLT3, TRPV2, CCL1, LCP1, PLAT, RCAN1, HSD17B11, MYO1F, HPS3, GIT2, RC3H2,
SNX5, SIRPA, RSAD2, CCL11, CCL5, CMKLR1, CLEC7A, DMTN, CSF1, PTPRCAP, TNFRSF9, TICAM1, VASP, CR2, SIRT1, SLC40A1, IL17F, GPR15, PADI2, CD84, NCF1, BLOC1S6, PRKCD, RASGRP4, CNR2,
STAT4, NFATC2IP, IL15RA, CD300C, SSTR4, PLCB2, ZNF318, NDFIP1, IL5RA, KLRK1, COPS6, UBD, MARK2, CAPG, MYH9, PANX1, MMP3, ST6GAL1, PRAP1, PTPN9, TNF, CHI3L1, CD300LF, CCR10, GRN,
ENTPD1, NR3C1, XRCC6, IL33R, FERMT3, CBLB, HEXB, DOCK8, SOCS1, FUS, PPBP, SERTAD2, LTB4R, AHR, SKIL, IL13, VAV1, PLA2G10, MAP3K2, SKAP2, TLR9, ITGB3, LCK, CD4, SEMA4D,
EIF2AK4, GJA1, PRKCQ, CHRNB2, SQSTM1, SERPIND1, HAX1, CASP3, PLD1, BRAF, PPIA, XCL1, BMAL1, G6PC2, FOXN1, ING1, GPR65, CXCR5, CD27, APPL1, SMAD7, AIRE, S1PR1, CHRNA4, MALT1,
FCGR1A, FCGRT, LAT2, FKBP11, SYTL1, BANK1, TRPM2, APOBEC3B, CD83, CCL3L3, IL2RG, CYTIP, RNF168, IKZF3, ABL1, TNFRSF18, ANPEP, TNFRSF11B, SIAE, FPR1, G6PD, ADRB2, STIM1, HCK, DUSP2,
FADS2, CD226, BAK1, UBE2N, NFIL3, C5AR1, RHCE, TREX1, TNFRSF4, SLC7A11, SPHK2, AHNAK, GPR68, CLCN3, BCLAF1, PLCG2, GPX3, CD47, IGHG1, PKN1, IL1B, CCDC86, TYROBP, GNAQ, LY96,
LTB, JUND, IFNAR1, POLH, RXRA, MAP2K3, ITGB2, NT5E, CD72, TNFRSF13B, CD36, SHARPIN, MIR150, CDH5, PIK3CB, IKZF1, CSPG4, NFATC1, RAB27B, GALNT1, MEP1A, TAP1, CD200, MRC1, E2F2,
BTLA, BCL2A1, JMJD6, ABCG5, TP53, SIT1, BCR, HIVEP3, MCPH1, MAP3K14, HLA-E, IRF8, TNFRSF13C, MSH2, LAIR1, PTPN13, PECAM1, BLOC1S3, CX3CR1, RIGI, HSPB1, AVPR1A, FGG, PTGS2, PKNOX1,
HLA-DQA1, AP3D1, TP73, SLC37A4, TNIP1, JDP2, IFNGR1, RC3H1, EGR1, RAD50, CRTAM, IRAK4, ITK, FCRLA, SLAMF1, B2M, VAMP3, WWOX, ZBTB32, MEPE, IRS1, DAPP1, BCL10, RAB27A, SLC29A3,
TAX1BP1, IL9R, STING1, MYD88, ITGA2, CD93, MDM2, ST8SIA1, PRF1, PLD2, CRLF2, TRAF5, PTGDR2, FLT3LG, SASH3, MBTPS1, KLF1, TIA1, P2RY6, LCN2, LPAR2, CCDC171, CHD7, PIP5K1B, GNAZ,
GRK6, FCGR2A, S100A9, ZC3H12A, FCER1G, CEBPE, TRAF3, ELF4, KDM8, CRH, PLEC, PLA2G3, PARP14, EDIL3, HLA-G, MYC, HLA-DQB1, PAK1, GPR132, SGMS2, FBLIM1, TPSAB1, EFS, CXCL10, P2RY1,
NF1, CXCL12, PITX3, GPSM3, PLXNA1, XRCC5, SEMA4B, FASTK, NOS1, SIGLEC8, GNAI3, LILRB3, CHUK, STK4, BUB1B, IGHD, CD8A, GCNT3, RIPK2, DOCK2, TNFRSF1B, IL2RA, TXNIP, CMA1, ADGRE1,
PICALM, CTSV, UROS, BCL6, LGALS3, ITGA6, PMS2, GALC, LIF, PPT1, GFI1, CD7, SBNO2, HNRNPLL, MAP3K8, BLNK, COMMD3-BMI1, NME2, SOX13, CD276, PRPSAP2, RHBDF2, S1PR2, TACR1, IL23R,
IL25, SLPI, MAVS, STAT5B, VAV2, MAP2K6, PDLIM2, CD79A, PPP1R15A, FOXQ1, RUNX1, LEPR, PRKAB1, CCR7, MARCO, MPP1, B4GALT1, PTGES, PIM2, IL18RAP, LYN, CD74, TERC, NRP1, DTX1,
CLIC1, LY75, TLR5, PTGDS, POU2F2, NEDD9, IER3, PGLYRP2, ABCC1, BBS4, SH2D2A, WAS, FLT1, EVL, MRE11, NOD2, APBA3, CXCR4, PFDN1, SIGLEC10, TRADD, ABCA1, DUSP1, SFN, KIT,
THRB, ST14, GADD45B, IL15, MLKL, IL18, PNP, MMP24, IL2RB, MYBL1, ETS1, RHBDD3, IDO2, RASGRP1, HLA-DOA, KCNN4, MEFV, NHEJ1, ADORA2B, MTSS1, ARG1, MDC1, NFKB2, UNC93B1, PLG,
NFKBIE, TIGIT, RABGEF1, ANO6, GSN, LTA, SLC4A1, KLF13, B3GNT2, MMP7, XPA, TIRAP, HDAC6, NLRP1, ST3GAL6, EIF2AK1, MARCHF7, IL5, CEBPB, CSF2RB, IL12B, IRF5, BCL2, NCKAP1L, NFKB1,
ITGB7, CXCR3, TLR6, GIMAP1-GIMAP5, ST3GAL4, DCLRE1C, JAK3, RELA, PDCD1, TRAF2, GAPT, APLF, SWAP70, FOXO3, MAN2C1, FCRLB, TNIP2, DOCK3, LIMD1, RNF19B, CTTN, ZC3H12D, SPTB, ATG16L1, MAP4K1,
ATM, ID3, PTTG1, CLIC4, IL20RB, SMPD1, FGFR3, PTGER2, IL10, AQP9, LCAT, PRKG1, LAMA2, CNMD, ATF3, C3, NFAT5, DLK1, RAC2, IL17RB, GUCY1B1, AIM2, RHOH, CLEC4E, SEMA3A,
FES, TGFB2, ITFG2, GAS6, H2AX, RAP1A, SUV39H1, PIK3AP1, SPNS2, IL31RA, CAPN1, RUNX3, BTK, IL27RA, S1PR3, LBR, ECM1, LAT, CASP9, ITGAL, PDE4D, TLR8, ANXA7, PLEK, CBX5,
RNASEL, ICAM2, RANBP10, MST1, BLOC1S5, F2RL1, IL13RA2, TNFSF4, TNFSF9, PTGER4, THRA, CD86, CTLA4, CXCL13, TRIM27, NCR1, ZBTB7B, ARHGEF6, PKLR, PRMT8, LBP, ANGPTL2, DKK3, KDM6B, GPI,
LAX1, POMT1, PERP, LYST, PADI4, CDKN1A, LIG4, TRAF3IP2, DLL1, DHX58, SH2D1A, CDKN1B, PPP3CA, NFATC2, ANXA1, IRF2, PLAUR, PTPN22, DGKZ, STEAP3, BCL6B, PARP1, RASGRP2, GBP3
